microRNA set: LGALS3BP
Species: Homo sapiens
Database: miEAA, NPInter mature

microRNAs (2):
hsa-miR-26b-3p, hsa-miR-331-3p
